# periportal hepatocyte, liver

Organism: Homo sapiens
Source: Human Reference Atlas ASCT+B tables
Organ: liver
References: https://doi.org/10.1053/j.gastro.2009.02.063; https://doi.org/10.1038/s42255-019-0109-9

Gene markers (2):
- CFTR (CF transmembrane conductance regulator)
- CYP2A7 (cytochrome P450 family 2 subfamily A member 7)

Protein markers (1):
- HAL (histidine ammonia-lyase)

Located in: hepatic plate
